regulation of protein export from nucleus
Homo sapiens, Gene Ontology annotations

Any process that modulates the frequency, rate or extent of the directed movement of proteins from the nucleus to the cytoplasm.

Identifier: GO:0046825
Synonyms: regulation of protein export from cell nucleus; regulation of protein export out of nucleus; regulation of protein transport from nucleus to cytoplasm; regulation of protein-nucleus export
Parent terms: is a regulation of intracellular protein transport; is a regulation of nucleocytoplasmic transport
Regulates: regulates protein export from nucleus
Child terms with annotated genes: negative regulation of protein export from nucleus (5); positive regulation of protein export from nucleus (19)
Aspect: biological process
Evidence codes: IBA biological aspect of ancestor; IDA direct assay; IEA electronic annotation; IGI genetic interaction; IMP mutant phenotype; ISS sequence or structural similarity

Genes annotated directly (7):
- GSK3B (glycogen synthase kinase 3 beta): involved in, IDA PMID:12223487
- SIRT7 (sirtuin 7): involved in, ISS; IEA
- PTPN14 (protein tyrosine phosphatase non-receptor type 14): involved in, IDA PMID:22948661
- CDKN2A (cyclin dependent kinase inhibitor 2A): involved in, IMP PMID:10360174
- UHMK1 (U2AF homology motif kinase 1): involved in, IDA PMID:12093740; IBA
- FRAT1 (FRAT regulator of Wnt signaling pathway 1): involved in, IDA PMID:12223487
- IFI27 (interferon alpha inducible protein 27): acts upstream of or within, IGI with XPO1 PMID:22427340

Shown not to apply (1):
- TPR (translocated promoter region, nuclear basket protein)

Complexes and other annotated entities (1):
- Nuclear export complex FRAT1-GSK3B: involved in, IDA PMID:12223487

Further genes annotated to more specific terms (23):
- EMD (emerin)
- YWHAE (tyrosine 3-monooxygenase/tryptophan 5-monooxygenase activation protein epsilon)
- RANGAP1 (Ran GTPase activating protein 1)
- BAG3 (BAG cochaperone 3)
- PRP4K (pre-mRNA processing factor kinase PRP4K)
- MLLT6 (MLLT6, PHD finger containing)
- SFN (stratifin)
- RBM22 (RNA binding motif protein 22)
- BARD1 (BRCA1 associated RING domain 1)
- LINC01134 (long independently transcribed non-coding RNA 1134)
- IL1B (interleukin 1 beta)
- ANP32B (acidic nuclear phosphoprotein 32 family member B)
- RAPGEF3 (Rap guanine nucleotide exchange factor 3)
- TPR (translocated promoter region, nuclear basket protein)
- XPO4 (exportin 4)
- FAM76B (family with sequence similarity 76 member B)
- CAMK1 (calcium/calmodulin dependent protein kinase I)
- SIRT6 (sirtuin 6)
- MDM2 (MDM2 proto-oncogene)
- SP100 (SP100 nuclear body protein)
- PRKD1 (protein kinase D1)
- PARK7 (Parkinsonism associated deglycase)
- GAS6 (growth arrest specific 6)
